Compound: STK17A/B-IN-1 (hydrochloride)
Species: Homo sapiens
Database: Probes & Drugs

Targets (5):
- MYLK4 (myosin light chain kinase family member 4): biochemical pActivity 6.36
- STK17A (serine/threonine kinase 17a): biochemical pActivity 7.64
- NEK3 (NIMA related kinase 3): biochemical pActivity 6.61
- NEK5 (NIMA related kinase 5): biochemical pActivity 6.88
- LIMK1 (LIM domain kinase 1): biochemical pActivity 6.19
